RNA-directed DNA polymerase activity
Danio rerio, Gene Ontology annotations

Catalysis of the reaction: a 2'-deoxyribonucleoside 5'-triphosphate + DNA(n) = diphosphate + DNA(n+1); RNA-template-directed extension of the 3'-end of a DNA strand by one deoxynucleotide at a time.

Identifier: GO:0003964
Parent terms: is a DNA polymerase activity
Child terms with annotated genes: telomerase activity (2)
Aspect: molecular function
Evidence codes: IEA electronic annotation

Genes annotated directly: enables, IEA (9):
ahcy, cuzd1.1, dapk2b, hspa12b, im:7147916, mtmr7a, polq, si:dkey-150i13.2, zgc:174696

Further genes annotated to more specific terms (2):
tep1, terf2
